RUNX2 (RUNX family transcription factor 2)
Homo sapiens, ChEA3 tissue library, breast

Content: genes co-expressed with the factor in samples of this tissue

Co-expressed genes (300):
KLF18, KRTAP4-6, IL31RA, ZNF733P, MICAL2, RCC2P5, GS1-466O4.5, OTOG, GPR3, ADAMTS12, RP11-723C11.2, SERPINB9, OR7E4P, SIGLEC11, GLI1, GAPDHP1, KIF26B, FEM1AP2, PANO1, CTD-2315A10.2, RP11-278L15.3, SEPHS2P1, ARGFXP1, HMGB1P48, RP11-295B17.6,
RP4-810F7.1, P2RX6, RP11-278L15.4, JADE2, RAB9BP1, AKR1B1P6, KRT18P4, RAET1M, PRAMEF25, EXOSC3P2, MTHFD2P4, RP11-118D22.3, MYCLP2, KRTAP9-2, ARL5AP2, RP11-478B9.3, LLNLF-136C3.1, RPL7P25, AC073150.6, OR6C4, YRDCP2, AC090505.5, RP11-48O20.5, FEM1AP4, OR52B2,
TMEM273, AC007136.1, MTND2P20, RP11-385M4.3, SORCS2, AKR1D1P1, TAAR5, PHB1P2, NEK4P2, RP11-544H14.1, NUTM1, MRPS33P3, PRAMEF26, RP4-593A12.1, ABC9-43961700F1.1, TEX56P, HNRNPA1P69, MED15P6, ELOCP32, HNRNPA1P40, OR5B3, INSYN2B, TMEM97P2, RFPL3, RP11-575G13.3,
KCNK16, RP11-434C1.5, GAMTP2, RP11-615I2.3, RP11-224O19.5, FAM220BP, KRTAP9-3, OLIG3, GOLGA8S, RP11-158L12.2, MIPEPP1, OR52A1, IGHV2OR16-5, AC007908.1, DKKL1, PRDX3P3, AC069154.4, FLYWCH1P1, RPS12P15, MAGEB5, RP11-88L20.1, RP11-359P18.5, CTD-2343P13.1, MED15P7, MTCYBP10,
RP11-366M4.18, CA15P1, RP4-663N10.3, CCDC149, TECTB, AC073091.2, RP11-21G20.4, FERD3L, C9orf85, LINC02694, RP11-841C19.4, RP5-1059H15.1, KRTAP10-10, CCL17, AC004987.10, UNC93B4, QRSL1P2, CEACAMP5, RP11-144A16.5, RP11-638O6.1, RP4-614C10.1, GPHA2, SOST, PPIAP7, CDK20,
AC009014.3, RBFOX3, IGKV2OR2-1, GGTLC4P, RP11-758H6.1, ADGRE5, RP11-138A23.1, TRAM2, ZP3, IGHV3OR16-16, RP11-684B2.5, AF121897.4, COL5A1, PLEKHD1, RP11-98L5.5, RP11-427E4.1, AL360294.1, INKA2, PHB1P14, CTC-327F10.1, RP11-813B8.2, ANKS6, ZEB1, RTL3, RP4-753D5.3,
CCNB1IP1P1, PPP1R18, RP11-365D9.1, RP11-98P2.1, ELOCP30, RP11-12A20.4, ANKRD63, SPATA31C2, AXL, RP11-265D19.7, LONRF3, RFPL3S, ELK3, DNAJB3P, GSTA5, AL133247.3, LIX1L, RP3-486D24.1, EPG5, RCC2P7, AKR1B10P1, HOXB1, CCNT2P1, PRAMEF11, AC005077.5,
MTND4P25, MTND4P21, SH2B3, MTND5P23, FOXS1, RP11-7G12.1, RP11-740D6.3, GGT8P, RABL2B, SSH1, GGTLC5P, PIP5K1P2, ATOH1, IGHVIII-67-4, UNC93B6, RP11-228G3.1, CTB-52I2.4, CDH11, RP11-249C24.12, HEG1, REXO1L3P, TIMP2, DCAF13P3, MTND6P10, ZNF214,
CDIPTOSP, STAMBPL1, GGT3P, CCDC187, TBC1D22A, ESCO1, NUP210P1, LRRC15, OR5AK3P, RBPJ, STRCP1, RFPL2, OR2A15P, SLC35E4, RP11-272M24.2, TP53TG3GP, CTD-2008P7.7, HAUS8, RNF138P2, CFC1B, PRSS44P, HS3ST3B1, GOLGA2P1, GDF5-AS1, LAYN,
GUCY2GP, OR1P1, FEM1AP1, OR51R1P, PRSS42P, NME1P1, OR4F8P, GS1-259H13.13, OR4R3P, TRBV6-4, CCRL2, CCDC140, FAT4, CICP13, RP11-428F18.2, GPN2, HYAL6P, KRTAP9-8, RPL5P16, RIN3, ALAS1, HMGB4, MDFIC, GLI2, HEXIM1,
CTD-2336O2.2, C19orf84, CCDC197, OR51I1, EDIL3, KRT18P24, ZNF526, STRC, LILRP1, CCT6P2, PXK, GPR61, RP11-986E7.2, RPL21P8, OR10J6P, RP1-179N16.3, ELOCP23, ACCS, RP11-588H23.5, CACNA1S, MTHFD1P1, RP11-468N14.10, OR10AF1P, TFAP2E, RPS19P3,
KLHL4, RP11-191L9.5, VIM, RNF113B, AXIN2, RELL1, ANTXR1, GRAMD4P1, RP11-656A10.1, PHKBP1, HMGN2P41, TRBV5-8, BCLAF1P1, CTD-2526L21.2, ELK1, KRTAP12-3, RP11-526D8.7, RP11-344L13.1, NWD1, TRBV12-2, CCL24, NEK6, XXBAC-BPGBPG34I8.1, BPIFA4P, CEMIP
